# Ornithine Transcarbamylase Deficiency (OTC Deficiency)

Organism: Homo sapiens
Source: SMPDB, Enrichment Map gene sets

Genes (13):
ARG1, ASL, ASS1, CPS1, GLS2, GLUD1, GOT2, GPT, OTC, SLC1A4, SLC1A5, SLC25A12, SLC25A15

Identifier: SMP0000205
